Organism: Bos taurus
Source: Gene Ontology annotations
Aspect: biological process
Evidence codes: IEA electronic annotation; ISS sequence or structural similarity

Genes annotated directly (3):
- NR3C1 (nuclear receptor subfamily 3 group C member 1): involved in, IEA
- QKI (QKI, KH domain containing RNA binding): involved in, ISS
- VPS54 (VPS54 subunit of GARP complex): involved in, IEA

Further genes annotated to more specific terms (1):
NRROS

GO term: microglia differentiation
The process in which a relatively unspecialized cell acquires specialized features of a microglial cell. Microglia are glial cells that act as the immune cells of the central nervous system. They form part of the supporting structure of this system.
Identifier: GO:0014004
Synonyms: microglial cell differentiation
Parent terms: is a glial cell differentiation; is a macrophage differentiation; part of central nervous system development
Child terms with annotated genes: microglia development (1)
